Organism: Homo sapiens
Source: Enrichr library Rare Diseases AutoRIF ARCHS4 Predictions
Set type: genes associated with a disease
Resource: https://amp.pharm.mssm.edu/geneshot/

Genes (200):
TXLNB, SLC25A23, TCAP, ATP1B2, HSPB7, EEF1A2, TNNT1, TOM1L2, CTNNA3, CDK18, TRIM63, MAP1A, SORT1, KLHL31, FYCO1, TTN, MYOZ2, SYNPO2L, NDRG2, LRPPRC, AKAP6, NT5C1A, MB, SHISA4, CMYA5,
CAND2, CKMT2, DHRS7C, COQ8A, ADPRHL1, GOT2, GPD1L, HCN2, SCN1B, FITM1, ADAM11, AMPD1, PPP1R12B, LRRC2, MAP4, PLPP7, MLIP, FGF1, ASPNAT, NDRG4, CACNA1S, USP54, TEF, CH17-472G23.4, PYGM,
YWHAG, JPH2, FHL1, SORBS1, PFKM, USP13, TRIM54, ATP2A2, LRRC39, XIRP2, KCNJ10, COBL, SMPX, KIF5A, MYOM1, FAIM2, SLC25A4, CKM, PDE4DIP, BTBD1, LYNX1, SLC4A3, MYADML2, PPFIA4, RYR2,
TACC2, XIRP1, LRRC14B, CA3, UBR3, SRL, LMOD2, SMYD1, ACO2, DNM1, ADCY5, TNNC1, PHKA1, SLC1A2, NFE2L1, PPP2R2C, SH3BGR, PDLIM3, DNAJC6, ARHGEF4, KCNJ12, OGDH, MTURN, ALPK3, SGCG,
HHATL, ABLIM2, PEBP4, CAMK2A, RPL3L, ZBTB47, SPTBN4, ASB11, LDB3, CAMK2B, IL17D, PERM1, AGL, MYOT, SPARCL1, GPRC5B, UNC45B, ALDOA, PPP1R3A, NNT, PPP1R3C, KCNA2, ASB2, NCDN, MAPK4,
PAQR6, DAAM2, AHCYL1, PACSIN3, CORO6, NFIX, FBXO40, GOT1, THRA, PGM1, KCNT1, CASQ1, MYOM2, GABBR1, SYNM, SLC25A12, S100A1, LGI3, ATP1A3, TMEM38A, ASB10, CLCN4, CSRP3, ATP1A2, SNAP25,
ENO3, KCNJ9, PKP4, HRC, ANKRD23, SMTNL2, STYXL2, ABCA2, CARNS1, SLC41A1, DTNA, GFAP, ACTN2, APOBEC2, TPPP, PLN, AC013461.1, HSPB8, CLIC5, C10orf71, SMCO1, HIPK2, VSNL1, MTSS2, ADSS1,
KLHL38, PGAM2, OBSCN, PLEKHB1, TMOD4, SYNPO, COX6A2, MYO18A, DCAF6, MYPN, NRAP, TRDN, MYOZ1, KIF1A, MYH7, SPEG, MYOM3, MYL3, SLN, NDUFS1, MYO18B, KIF1C, SPTBN1, SNTA1, MAPRE3

Set: Motor neuro-ophthalmic disorders
